Organism: Homo sapiens
Source: Enrichr library ProteomicsDB 2020
Set type: proteins with high abundance in a cell line or tissue by mass spectrometry
Resource: https://www.proteomicsdb.org/

Genes (157):
ACADSB, ACOT2, ADAT1, AFF1, AHDC1, ALKBH2, ARF3, ARG1, ARHGAP39, ARPC4, ASPSCR1, ATAD1, ATP5PB, B2M, BABAM1, BARD1, BASP1, BCOR, BNIP3, BRI3BP, C1orf174, CAPZA1, CASZ1, CBFA2T2, CCR7,
CD274, CD40, CD58, CD69, CD74, CD82, CDC42SE2, CLYBL, COMMD1, CSPP1, DENR, DR1, ENTPD1, EPC1, EVI5, EVL, FAAP100, FABP3, FBXO11, FCER1G, FCRLA, FEN1, FKBP5, FRG1, GBE1,
GGT1, GINS3, GNB2, GORASP2, GTF2IRD1, HCLS1, HLA-DQA2, HLA-DQB1, HLA-DRA, HMGN3, HMGXB4, HNRNPC, IAH1, IFI16, IGHA1, IGHG1, IGKC, INPP5K, ITGB8, KDM6A, LACTB, LANCL1, LARP6, LATS1, LCMT1,
LMTK2, LSM2, LUC7L3, LYST, MANSC1, MARCKSL1, MASP2, MBNL1, MCCC1, MGST3, MKNK2, MT-ND5, MTDH, MTFP1, MX1, NCF1C, NDEL1, NFKBIE, NHP2, NRM, PARVG, PFDN4, PHF12, PHF21A, PLAC8,
PLXNA2, POLI, PPP1R18, PRKACG, PSMC2, PSMD12, PTPN6, RAB11A, RAB33A, REST, RFTN1, RGL2, RNF115, RPE, RPL36A, SAFB, SASH3, SEC61A1, SENP6, SERF2, SESTD1, SH3BGRL, SIK2, SMARCE1, SNRNP70,
SNRPC, SNX14, SREBF2, SRP9, SRSF9, SSU72, STARD13, STXBP6, TBX3, TCEAL3, TGS1, TMEM50B, TNFRSF13C, TNRC18, TNRC6C, TPCN1, TPRKB, TRADD, TRAPPC1, TRAPPC6A, TRERF1, TREX1, TSEN2, TTC21B, UBXN7,
UQCR10, USP40, VAMP5, WARS1, ZBTB2, ZCRB1, ZNF706

Set: Lymphoblastoid BTO:0000773 X126.126 HM64.GM12878
